# chorio-allantoic fusion

Organism: Canis lupus familiaris
Source: Gene Ontology annotations
Aspect: biological process
Evidence codes: IEA electronic annotation

The cell-cell adhesion process in which the cells of the chorion fuse to the cells of the allantois.

Genes annotated directly (1):
- BMP7 (bone morphogenetic protein 7): involved in, IEA

Identifier: GO:0060710
Parent terms: is a cell-cell adhesion; part of labyrinthine layer morphogenesis
